# HOXB3 (homeobox B3)

Organism: Homo sapiens
Source: ChEA3 tissue library, lung
Content: genes co-expressed with the factor in samples of this tissue

Co-expressed genes (300):
HOXB4, HOXB6, ADGRA2, DDR2, MXRA8, TBX5, EFEMP2, PARVA, FOXL1, COL6A3, COL16A1, TBX2, PCOLCE, SYDE1, NTF3, MAGED4B, ATP8B2, P3H3, WNT5A, ARHGEF40, SEPTIN11, DKK3, ZCCHC24, NID2, MRC2,
FAP, LTBP1, COL6A2, GPR176, CSPG4, FBN1, NES, GPSM1, ARHGEF25, CLMP, TRAM2, EMILIN1, LPAR1, OSR1, LOXL1, EVC, SCN9A, NPR2, CLIP3, RBFOX2, CSDC2, MAP4, BACE1, MFGE8, ADAMTS2,
SCARF2, ZBTB47, SH3PXD2A, SGIP1, CHRM2, TSHZ3, MAP1A, FARP1, COL12A1, PCDHGA7, GAS6, LRRC17, FGFR1, EHD2, MYLK, FZD1, COL6A1, PKD2, ANO4, LAMB1, DRP2, GPX8, DIP2C, EVA1B, CD248,
RP11-486E2.1, ADAMTS7, ARHGEF17, NR2F1, KIRREL1, FBXL7, ANXA6, ITGA11, CTIF, HOXB9, CNTNAP1, LAMA4, RECK, COL1A2, CTTNBP2, SERPINH1, CDK15, WLS, GREM1, DENND2A, TIMP2, RGMB, ZFTA, CNRIP1, SLC39A13,
AK5, UACA, SALL1, PCDHGC3, TBX3, MMP14, CPED1, COL5A1, FBLN5, PCDH18, PCDHGB7, SNAI2, RHBDF1, FMN2, DLG4, SLC2A10, FKBP10, CORO2B, CALD1, MARVELD1, CHN1, ARSJ, FSTL1, PDE5A, COL1A1,
TMEM158, ZC3H7B, TCF21, POFUT2, CCDC8, TCAF1, SGCD, PDGFRA, LDB1, PRSS12, MMP2, TMTC1, CCDC50, SSC5D, PRKG1, HIC1, LOX, PHLDB1, CLDN11, SH3RF3, COL13A1, EPB41L2, RAB23, CLIP2, PCDHGC5,
ZHX3, PCDHGB4, TCEAL7, SMG6, BAALC, PDGFRB, ATP2B4, DCTN1, EFS, LRCH2, PAMR1, WNT5B, SLC12A4, VAT1L, COL4A2, DBN1, SPEG, DACT1, ZMAT3, GALNT5, TMEM35A, CLIC4, CUL7, PLOD1, AC008522.1,
FRMD6, PRICKLE2, SCMH1, EPG5, TLN2, ADAMTSL1, PCDHGB3, SGCB, ECM1, FOXF2, FAM114A1, ALDH1L2, GLI2, PRRX1, TWSG1, CAVIN1, DMPK, BDKRB1, ZSWIM8, SEMA6D, NYNRIN, PXDN, DSEL, CEND1, EXT1,
FOXD1, FZD7, NID1, CHAC1, HTRA1, ARMCX2, NAV1, BDKRB2, PIP4K2B, FN1, LARP6, RP11-42L13.3, PCDHGA9, YPEL4, MICAL2, MAP3K12, MGAT5, HS6ST1, FRMD4A, CCDC80, IRAG1, TMEM240, FKBP9, RIC1, TCF12,
LRP1, RUSC2, TMEM200C, SCARA3, CAND2, MPDZ, ANTXR1, PLCG1, CEP170, IRS1, ANGPTL2, RP11-1166P10.1, B3GNT9, RTL8C, ZNF469, CERCAM, SMTN, TRHDE, DOCK1, SACS, TNFRSF10D, NEO1, CACNA2D1, AHRR, LOXL2,
MYL9, SPARC, GABRB1, CDH13, DAAM2, PCDHGB5, EIF2AK4, COL5A3, COL4A1, ZNF532, MAGED1, HGF, TMEM47, SCN8A, TPM4, TEAD1, PEA15, SEPTIN8, NCKAP5L, ADCY6, TTYH3, PDZRN3, MICU3, RP11-100G15.7, GBF1,
ABL1, TPM2, ADD1, DCHS1, PALM2AKAP2, TMEM263, COL3A1, BNC2, FLNC, YAP1, KANK2, TAGLN, GDF11, SNX19, ZDHHC8, RAB11FIP5, PCDHGA3, FST, SMURF2, SEC31A, ZNF703, MRAS, NUMBL, P3H1, FERMT2
